microRNA set: C330007P06Rik
Species: Mus musculus
Database: miEAA, NPInter mature

microRNAs (12):
mmu-miR-201-5p, mmu-miR-369-3p, mmu-miR-370-3p, mmu-miR-455-3p, mmu-miR-466l-3p, mmu-miR-496a-3p, mmu-miR-504-5p, mmu-miR-592-5p, mmu-miR-599, mmu-miR-669d-5p, mmu-miR-7a-1-3p, mmu-miR-7b-5p
